Organism: Caenorhabditis elegans
Source: WormBase phenotype annotations

Genes whose perturbation gives this phenotype (11):
- unc-82 (Protein kinase domain-containing protein): (allele) WBPaper00035423
- unc-87 (Protein unc-87): (allele) WB:WBVar00143839
- act-3 (Actin-3): (allele) WB:WBVar00248704
- epi-1 (Laminin-like protein epi-1): (allele) WB:WBVar01473875
- unc-60 (Actin-depolymerizing factor 2): (allele) WB:WBVar00143431
- unc-98 (Zinc finger protein unc-98): (allele) WB:WBVar00248848
- unc-52 (Basement membrane proteoglycan;Basement membrane-specific heparan sulfate proteoglycan core protein;Ig-like domain-containing protein): (allele) WB:WBVar00143214; (allele) WB:WBVar00248760
- unc-96 (CRE-UNC-96 protein): (allele) WB:WBVar00248853
- unc-27 (Troponin I 2): (allele) WB:WBVar00248858
- act-1 (Actin-1): (allele) WBPaper00000741
- unc-78 (Actin-interacting protein 1): (allele) WB:WBVar00143840

Further genes annotated to more specific terms (17):
- cyk-1 (WAPL domain-containing protein)
- pat-4 (Integrin-linked protein kinase homolog pat-4)
- pat-9 (C2H2-type domain-containing protein;Zinc finger protein pat-9)
- pat-2 (Integrin alpha pat-2)
- apy-1 (Apyrase apy-1)
- pat-12 (Protein pat-12)
- fhod-1 (FH1/FH2 domain-containing protein 3;FH1/FH2 domain-containing protein 3-like;Formin HOmology Domain)
- pat-11
- vpr-1 (Major sperm protein)
- pat-6 (Paralyzed arrest at two-fold protein 6)
- met-2 (Histone-lysine N-methyltransferase met-2)
- unc-112 (Protein unc-112)
- pat-3 (Integrin beta pat-3)
- deb-1 (Vinculin)
- asd-2 (K Homology domain-containing protein;RNA-binding protein asd-2)
- pfn-3 (Profilin-3)
- mtm-3 (Phosphatidylinositol-3,5-bisphosphate 3-phosphatase MTMR3)

Phenotype: body wall muscle thin filament variant
Any variation in the extremely thin elongated cytoplasmic filament, usually composed principally of actin protein to form a myofilament lattice, as in muscle cells compared to control (Wormatlas).
Identifier: WBPhenotype:0000781
Parent terms: is a body wall muscle sarcomere morphology variant
Child terms with annotated genes: body wall muscle actin organization defective (19)
